Organism: Mus musculus
Source: Gene Ontology annotations
Aspect: biological process
Evidence codes: IBA biological aspect of ancestor; IEA electronic annotation; IGI genetic interaction; IMP mutant phenotype; ISO sequence orthology

Genes annotated directly (10):
- Ror2 (receptor tyrosine kinase-like orphan receptor 2): involved in, ISO
- Hcls1 (hematopoietic cell specific Lyn substrate 1): involved in, IMP PMID:23001182
- Id2 (inhibitor of DNA binding 2): acts upstream of or within, IGI with Rb1 PMID:15616565
- Calca (calcitonin/calcitonin-related polypeptide, alpha): involved in, ISO
- Prkca (protein kinase C, alpha): involved in, IMP PMID:9508782
- Il34 (interleukin 34): involved in, IBA; IEA; ISO
- Lif (leukemia inhibitory factor): acts upstream of or within, ISO
- Csf1 (colony stimulating factor 1 (macrophage)): acts upstream of or within, IMP (positively regulates macrophage differentiation) PMID:9215625 | involved in, IBA; IEA; ISO
- Trib1 (tribbles pseudokinase 1): involved in, IMP PMID:23515163
- Rb1 (RB transcriptional corepressor 1): acts upstream of or within, IGI with Id2 (occurs in liver) PMID:15616565

Genes annotated directly: involved in, IEA; ISO (4):
- Casp8 (caspase 8)
- Fadd (Fas associated via death domain)
- Hsf1 (heat shock factor 1)
- Ripk1 (receptor (TNFRSF)-interacting serine-threonine kinase 1)

Further genes annotated to more specific terms (1):
Tgfb1

GO term: positive regulation of macrophage differentiation
Any process that activates or increases the frequency, rate or extent of macrophage differentiation.
Identifier: GO:0045651
Synonyms: up regulation of macrophage differentiation; up-regulation of macrophage differentiation; upregulation of macrophage differentiation
Parent terms: is a positive regulation of myeloid leukocyte differentiation; is a regulation of macrophage differentiation
Regulates: positively regulates macrophage differentiation
Child terms with annotated genes: positive regulation of microglia differentiation (1)
